# mucolipidosis II alpha/beta

Organism: Homo sapiens
Source: Rat Genome Database disease ontology annotations
Evidence codes: IAGP association of genotype and phenotype; ISS sequence or structural similarity

A mucolipidosis that is characterized by short stature, skeletal abnormalities, cardiomegaly, and developmental delay, caused by a defect in proper lysosomal enzyme phosphorylation and localization, which results in accumulation of lysosomal substrates, and that has material basis in homozygous or compound heterozygous mutation in the GNPTAB gene.

Genes annotated directly (2):
- GNPTAB (N-acetylglucosamine-1-phosphate transferase subunits alpha and beta): IAGP from ClinVar; IAGP from OMIM; IAGP from ClinVar PMID:16116615; 25 more
- GNPTG (N-acetylglucosamine-1-phosphate transferase subunit gamma): IAGP from ClinVar

Identifier: DOID:0080070
Synonyms: ICD; I-cell disease; I-cell diseases; inclusion-cell disease; mcolipidosis II alpha/beta; ML II
Parent terms: is a mucolipidosis; is a glycoproteinosis; is a Multiple Abnormalities
